activin receptor complex (GO:0048179)
Mus musculus, miEAA, GO Annotations indirect mature

microRNAs (39):
mmu-miR-466m-3p, mmu-miR-466p-3p, mmu-miR-15a-5p, mmu-miR-19b-3p, mmu-miR-1b-5p, mmu-miR-17-5p, mmu-miR-3968, mmu-miR-136-5p, mmu-miR-24-3p, mmu-miR-466o-3p, mmu-miR-29b-3p, mmu-miR-466b-3p, mmu-miR-362-3p, mmu-miR-122-5p, mmu-miR-329-3p, mmu-miR-1197-3p, mmu-miR-501-5p, mmu-miR-149-5p, mmu-miR-541-5p, mmu-miR-667-3p, mmu-miR-324-3p, mmu-miR-342-3p, mmu-miR-503-5p, mmu-miR-139-5p, mmu-miR-340-5p,
mmu-miR-377-3p, mmu-miR-181a-5p, mmu-miR-466c-3p, mmu-miR-210-3p, mmu-miR-145a-5p, mmu-miR-466i-3p, mmu-miR-140-5p, mmu-miR-7b-5p, mmu-miR-301b-3p, mmu-miR-98-5p, mmu-miR-297a-5p, mmu-miR-425-5p, mmu-let-7b-5p, mmu-miR-5098
